Organism: Drosophila melanogaster
Source: Alliance of Genome Resources disease annotations
Evidence codes: IEA electronic annotation

Associated genes (5):
- Sytbeta (Synaptotagmin beta): marker via orthology, IEA based on Syt13 (Rno)
- sli (slit): marker via orthology, IEA based on Slit2 (Rno)
- Dys (Dystrophin): marker via orthology, IEA based on Dmd (Rno)
- Spn28Dc (Serpin 28Dc): marker via orthology, IEA based on Serpina10 (Rno)
- Spn77Ba (Serpin 77Ba): marker via orthology, IEA based on Serpina10 (Rno)

Disease: small intestine carcinoid neuroendocrine tumor
A neuroendocrine tumor that has material basis in cells of the neuroendocrine system and that is located in the small intestine.
Identifier: DOID:0050925
Parent terms: is a small intestine cancer; is a neuroendocrine tumor
